# long-chain (3S)-3-hydroxyacyl-CoA dehydrogenase (NAD+) activity

Organism: Mus musculus
Source: Gene Ontology annotations
Aspect: molecular function
Evidence codes: IBA biological aspect of ancestor; IDA direct assay; IEA electronic annotation; ISO sequence orthology; ISS sequence or structural similarity

Catalysis of the reaction: a long-chain (3S)-3-hydroxy fatty acyl-CoA + NAD+ = a long-chain 3-oxo-fatty acyl-CoA + H+ + NADH. A long-chain fatty acid has an aliphatic tail containing 13 to 22 carbons.

Genes annotated directly (4):
- Hadha (hydroxyacyl-CoA dehydrogenase trifunctional multienzyme complex subunit alpha): enables, IDA (occurs in placenta) PMID:15240869; IEA; ISS; IBA; 1 more
- Ehhadh (enoyl-Coenzyme A, hydratase/3-hydroxyacyl Coenzyme A dehydrogenase): enables, ISS; IEA; ISO
- Hsd17b10 (hydroxysteroid (17-beta) dehydrogenase 10): enables, IEA
- Hadh (hydroxyacyl-Coenzyme A dehydrogenase): enables, IEA

Identifier: GO:0016509
Parent terms: is a (3S)-3-hydroxyacyl-CoA dehydrogenase (NAD+) activity
